endoplasmic reticulum mannose trimming
Homo sapiens, Harmonizome dataset GO Biological Process Annotations 2023

Link: http://amigo.geneontology.org/amigo/term/GO_1904380
Set type: biological process
Association: gene-biological process associations from curated gene annotations
Measurement: association by literature curation

Genes (14):
- AMFR (autocrine motility factor receptor)
- EDEM1 (ER degradation enhancing alpha-mannosidase like protein 1)
- EDEM2 (ER degradation enhancing alpha-mannosidase like protein 2)
- EDEM3 (ER degradation enhancing alpha-mannosidase like protein 3)
- MAN1B1 (mannosidase alpha class 1B member 1)
- MARCHF6 (membrane associated ring-CH-type finger 6)
- RNF103 (ring finger protein 103)
- RNF139 (ring finger protein 139)
- RNF185 (ring finger protein 185)
- RNF5 (ring finger protein 5)
- SYVN1 (synoviolin 1)
- TRIM13 (tripartite motif containing 13)
- UGGT1 (UDP-glucose glycoprotein glucosyltransferase 1)
- UGGT2 (UDP-glucose glycoprotein glucosyltransferase 2)
